Oculodentodigital Dysplasia, Autosomal Recessive
Homo sapiens, Rat Genome Database disease ontology annotations

Identifier: DOID:9004641
Synonyms: oculodentodigital dysplasia, autosomal recessive; oculodentoosseous dysplasia, autosomal recessive; oculodentoosseous dysplasia, recessive; ODDD, autosomal recessive; ODOD, autosomal recessive
Parent terms: is a oculodentodigital dysplasia; is a microphthalmia; is a dental enamel hypoplasia; is a Facial Asymmetry
Evidence codes: EXP inferred from experiment; IAGP association of genotype and phenotype

Genes annotated directly (2):
- COL11A2 (collagen type XI alpha 2 chain): IAGP from ClinVar PMID:25741868
- GJA1 (gap junction protein alpha 1): EXP from CTD; IAGP from ClinVar; IAGP from OMIM; 18 more
